Organism: Homo sapiens
Source: Harmonizome dataset DISEASES Experimental Gene-Disease Association Evidence Scores
Set type: disease
Association: gene-disease associations by integrating evidence from experimental studies
Measurement: genetic association by data aggregation from genome-wide association and other genetic association studies

Genes (150):
LACC1 SNX20 HLA-C MICA HBD IFNL3 HBB ITPA DDRGK1 HLA-DPB1 TNFSF15 ABO CFB HLA-DQA2 RIPK2 OR51F1 MMP26 POU5F1 ADGB OR51B5 DEPDC5 HLA-DPA1 CFHR3 WT1 C1orf141
OR51V1 MICB ATP2B4 CYLD PLCE1 RBBP8 C6orf15 HLA-DPB2 GRIN2A HLA-J RYR3 SASH1 ARHGAP20 HCRTR2 USP26 GRM5 POLR1H LOC648987 NBEA ASB17 NPS TSRM UGT1A3 SPATA3 CDH13
DGKI RPL10L PRMT6 POMGNT2 BICRA RP1 GRM8 EFCAB14 SNHG32 MCM8 STXBP5 ZNF804A EPHA5 WDR59 PRKAB2 CYP7B1 H3C10 OLFM1 ADAM18 SLC22A3 DRGX KCNMB3P1 RGS2 EYS MAST4
PARD3B MARVELD3 RFPL1 NEDD9 WDR27 DUSP14 HLA-B AOAH SCG2 C3orf70 TNXB ARHGEF10L EVI5L RXRG STT3B PABPC1 ZNF229 DYRK1A HBE1 MUC21 CCR5 GPC5 GABRG1 CMTM8 XPO1
HBG2 NAV2 DDC MAD2L1 DNAJC5B PIP4K2A HSP90AA4P TMEM64 ZFP90 ZDHHC19 EPHA7 NR1I2 TET2 HMGXB3 DNASE2B AK9 ST8SIA3 DKK2 OR51E2 SLCO5A1 PSORS1C1 ANXA1 RPS6KA4 TMEM182 TGFBRAP1
FAM174B GLRX3 BUD13 GLRX5 PC PXDNL ZNF385D NRG3 GPR156 IL32 CWH43 C1orf174 AHCYL2 RPS6KA2 DAB1 RUNX1 GALNT14 TBC1D32 MAST2 PPP3CC PRKG2 SORBS3 CCRL2 SLC24A3 DIS3L2

Gene list: disease by infectious agent
A disease that is the consequence of the presence of pathogenic microbial agents, including pathogenic viruses, pathogenic bacteria, fungi, protozoa, multicellular parasites, and aberrant proteins known as prions. (Human Disease Ontology, DOID_0050117)
